renal corpuscle
Homo sapiens, TISSUES (Jensen lab), knowledge channel; confidence from 1 to 5

A mass of arterial capillaries enveloped in a capsule and attached to a tubule in the kidney.

Identifier: BTO:0000333
Parent terms: part of nephron
Child terms with annotated genes: renal glomerulus (24); renal glomerular capsule (1)
Aspect: BrendaTissueOBO

Genes annotated directly: confidence 4, UniProtKB-RC (25):
H0YN99_HUMAN SLCO3A1 PLAU ARHGAP5 ELAPOR2 SLC16A4 ARHGEF10L GFER OSTC ATP6AP2 WNT5A AQP1 DIAPH3 PGM1 WDR81 TRIM46 SLC30A4 XRN1 VEGFA P2RX5 NAA60 SERPINB7 ZFHX4 DOCK7 C1orf198
